Organism: Homo sapiens
Source: Harmonizome dataset Allen Brain Atlas Prenatal Human Brain Tissue Gene Expression Profiles
Set type: tissue
Association: gene-tissue associations by differential expression of gene across tissues
Measurement: gene expression by microarray

High expression (1644):
WNT1, PLAC1, RPGRIP1, GTF3C4, PGM5-AS1, GREB1L, IGDCC3, OTX2, PCARE, SLFN13, DDX31, GK5, PGM5, UNCX, UNC5B, ZNF442, CENPW, ZNF594, TMEM237, NKD1, SLFN11, EGFEM1P, MGC16025, DNAJC24, SEMA6D,
LINC01144, CHD7, UNC5C, SLIT2, HMGB3P30, H4C2, VWA5A, CXXC5, NEUROG1, KCNJ2, CCDC141, BRD7P3, MAP3K13, TPBG, RSPO2, CCDC15, ARNT, DKC1, XPO4, LOC100287728, RNF222, TPT1, TRIM31, IMMP1L, EN2,
ACTC1, PRDM8, CMC1, NAV2, TM4SF4, RNF151, HSD17B2, COL28A1, NPS, ESX1, CALCB, ELP4, GJA3, SAMD3, BRD7, SP5, H4C4, CERKL, FBXO10, KCNK1, NEUROD1, MGP, CAPN11, ZNF536, C12orf60,
FOXN2, ANTXR2, CTBS, ZNF792, ZBTB10, MLLT10, INSM2, ABRA, ZNRF3, CBFA2T2, RBAK, EOMES, H3C7, RD3, OR51F1, CLEC1A, PDCL3, ZNF799, INTS4P2, CALCA, CELA3A, RSPO1, NHLH2, BARHL1, PHF10,
WBP2NL, H2AC1, H3-4, ANXA8, PGRMC2, CDCA8, ABCA4, GCSAM, FOXD4, VN1R5, DEPDC7, EYS, VENTXP1, ZIC5, LIMS2, TMEM235, OLFML1, JADE1, CRTC3, CDHR1, CEP164, LOC100506282, POGLUT2, PTMA, TLL1,
LOC100288908, FAM234A, TMC3, IGFBPL1, CCNF, GALNT12, TMEM260, ZNF491, MAPKAPK3, PAX3, TMEM40, CADPS2, ANGPTL7, CLYBL, TIGAR, FAM186B, AXIN2, ANXA13, TMC5, H3C2, RASA4CP, ERLIN1, CPS1, MAGEB4, C4orf46,
SMAD9, RPS23, NUMB, SCARB2, KNOP1, UTY, RIF1, MS4A13, TEX30, PCDHB16, DGKB, B3GNT8, NPTX2, DPYD, ERVW-1, XPO1, TLE1, CNBD1, LOC441454, NAP1L1, IRAK1BP1, SLAMF8, ASAP3, ZNF702P, RSRC2,
OLIG3, LOC100129478, TSPAN9, GATA6, IGSF9B, H3C12, WNT2B, AFG2A, KIAA1958, LGALS9B, TMEM132D, SESN3, OR11H1, THRSP, STARD13, ARID2, ZNF93, ADPRHL1, SACK1A, ZNF324, PIP5K1P1, HSD11B2, LOC646870, PRLHR, ZNF625,
CNPY1, RWDD4, ITGA4, RPRD1B, BCL2L11, RHOBTB3, PMAIP1, IL12B, OR1C1, RGPD4, CLLU1, MTMR3, HMGB3P22, MPHOSPH6, H3C3, ZC3H4, ASTE1, NPM1, RPS9, FAM76A, ZNF320, KLRK1, KANK2, KCNJ2-AS1, LMX1A,
LOC100130071, PDZD8, DENND6A, DDX59, KLHL24, TTR, KRT71, RXYLT1, RPL34-DT, ESF1, ATP7B, C11orf52, CYTL1, FAM13A-AS1, ENOX2, FLVCR2, EVX2, TNFSF13B, PLEKHH2, DEPTOR, SSTR2, KCNJ13, SLC35F3, SART3, SPANXN4,
EMC3-AS1, SPEM2, DEFB103B, RPLP0, GINS1, GEN1, SMAD5, FKBP5, ARID3C, NRAP, SFR1, PHACTR2, TEX55, ADAMTSL4-AS1, NUTM1, S100G, TSSK3, FREM1, ART5, H3C8, RCBTB1, CREBRF, DUT, MGC45800, GDF10,
LINC00261, ZSCAN21, ZNF841, CLTRN, ELN, S100A2, CCDC140, FANCM, SEZ6L, SVIP, RASSF8, TMIGD1, ICE2, LLGL1, RNF111, PKDREJ, AMOTL2, TMIGD2, CECR2, SAMD13, MFNG, H2BC14, PCBP4, GATA4, TAS1R1,
TERT, ZNF200, SMAD5-AS1, CIMIP1, PRTG, APOL4, PIK3C2G, KIR3DL3, CLPSL2, RIN2, TEK, TMEM43, PLCL1, KHDC4, ROR1, E2F3, NLRP8, TNK1, LIPH, FAM25C, WNT10A, PBLD, VASN, OSTCP1, MYL6,
PAN3, GLIPR2, AR, SETD6, FAM133B, KDM8, NUDT6, SLC25A21, SNAPC1, PDLIM5, CABS1, HFM1, HSPB2, PPM1D, ACOT6, HDAC2, FRG2, C8orf88, VIPR2, H3C13, C9orf85, EIF4ENIF1, TMEM38B, CDX4, ZNF14,
MAGEC1, PIAS1, RBP2, COQ8A, GPR179, NMU, TTLL5, LTA4H, NKAPP1, F5, INTS8, CD200R1, MYB, TTF2, ZNF114, HTATSF1, ZNF3, LOC728100, SDR16C6P, SMARCC1, MYH4, RANBP2, FANCI, MAB21L4, BTG1,
KRABD5, RTKN2, H2BC9, RUNX2, PIF1, PPP1R13L, SPATA31D3, DSCR8, FAM53A, SPANXN3, RSPO3, COL25A1, BAIAP2, SLED1, TENT5B, DAND5, DUSP5, HMGB1P16, TAP2, SPANXN2, BRPF3, MYCL, URI1, OR52K2, GPR137C,
CIP2A, RASSF10, KNL1, FOLR3, H2BC13, H2AZ1, TGFB3, KATNAL2, CLGN, CRYAB, TEAD3, LIAS, CEP43, MYMK, C3P1, PRAC1, H4C5, STX3, CITED4, FOLR1, MSX1, C2CD5, H2BC17, DNMT3B, GALNT4,
PDE3A, LINC02915, TCAM1P, SYT8, ITPKB, TMPRSS11F, NWD1, SLFN5, MXI1, EPHA7, RBBP6, TRIM33, RNF217, LOC728533, C18orf54, GABRD, GAPDHS, CTLA4, SFRP4, TCF21, RIOX2, SAPCD2, OR8D2, KCTD9P6, IFT88,
FMO1, LMO7DN, ZNF224, CYP1A2, KCTD20, EME2, CYP2B6, TOGARAM2, NANOG, FIGLA, DDX17, ERBB4, LOC441728, TSPAN15, SUPV3L1, OR51T1, FANCG, KDSR, CFAP298, ZNF766, CTSV, MAB21L1, FZD10, RPS27, ZFP3,
DACH1, DCP1A, ZNF784, ITGBL1, ETAA1, GABPB1, BAGE3, SLC22A3, LRRN1, CLIC6, EEF1AKMT3, CCNJL, EDA, LINC00917, HMGB1, IQCF5, ADAMTS16, FLJ45079, GPX5, MLIP, PMEPA1, HOXD11, LINC00670, SMNDC1, ZNF143,
LRIG3, SPATA31H1, BAMBI, ZIC2, ZNF212, RCN1, CA4, RNF122, KCNK7, COLGALT2, PPIG, SLC5A3, METTL14, SIX4, OSBP, MLPH, ZNF618, KCNMB1, SLC25A53, LOC100268168, PARP4, CDYL, TCF15, CCDC77, QSER1,
H2BC7, SMC1A, C17orf107, SLC30A1, ZNF280C, KDM5A, MAK, ZRANB1, LRRC2, LARP7, TNFSF15, ADGB, GANAB, NRN1L, C20orf181, PRG2, ATG4C, H2BC6, MAB21L2, ZNF683, ESRRB, DEPDC1B, CRNDE, POLD3, ANGPTL2,
OR5AC2, H3C10, RBM12B, TMEM14EP, BTC, CREB3L2, PTCH1, HMCN1, VAMP5, TPT1P13, CD226, SH3TC2, H2BC4, ADCYAP1, SV2B, CELA2A, PTRH2, PCCA, SUZ12, DDX3Y, PAPOLG, FANCB, RUSC1-AS1, SERINC5, CALML4,
AP5M1, NDUFS5P2, ANO1, GAFA3, TP53INP1, HTR3D, SPTY2D1, CLEC18B, H3C15, BLM, ATAD2B, CACNA2D1, TNS4, ATAD5, LINC00687, GCNT2, RHO, TYRP1, OR5T3, ASXL2, TTLL10, RABGAP1, CPO, FCRL1, C10orf62,
LOC100288233, CAGE1, SLC13A4, FBXL21P, AQP1, ACSM6, F2RL1, H2BC10, ADARB1, GMCL2, DPY19L3, MYO1A, INSC, KRTAP4-6, ZNF443, CFAP96, PDCD7, CLXN, YY2, LOC388882, RPS16, C7orf57, LYPD4, MYBL1, RHOD,
BAHCC1, SLC22A25, NUP62, BEND3P3, RRM1, RIBC2, CHRNA9, CAMKK1, PYHIN1, CABP7, KIRREL2, SEC11A, OR13F1, GTF2E1, E2F8, ALS2, STIL, CPSF4L, VPREB1, FOXJ1, CEP55, LOC90246, UBAC1, MDC1, GATA2,
TRIM15, GALNT7, PLCH1, PICSAR, MIA2, BMF, SLC22A7, CLEC18A, LPIN1, PTHLH, COL2A1, PRKD3, ABCB11, ZNF385B, ERMN, RNF43, H4C13, CLDN4, DCDC1, AKR1D1, FKBP7, CCT6B, ZNF731P, NMRK2, MYO7A,
CDH2, CENPC, DDX52, MSX2P1, IFNG, MND1, TBL1Y, PIK3R5, OLFML2B, USP13, ZNF705A, TWIST2, TMEM97, LDLRAD4, TPPP3, MSX2, PIH1D2, TCF7L1, OR4C45, ZNF268, TNRC6B, H2BC3, TCF7, RPL36A, LINC00310,
ZNF627, PERP, APOLD1, WHR1B, RAB38, TFAM, DRC3, RBIS, KLHL31, BRDT, MTBP, LOC93622, GSN, TMEM132C, APAF1, POMP, TET1, XKR5, DRC12, RPA4, FBXO43, PTPN14, DCT, ABTB2, IHO1,
IER2, PRY2, EXPH5, NIBAN1, FPR2, LIAT1, H2BC26, PITPNC1, TIMM8A, TOPORS, HSD17B11, EXOSC3, CCDC81, LDLRAD3, GPR152, NOP58, PLCXD3, LINC02249, ITGA10, ATOH8, GKAP1, TGDS, SPANXN5, TAS2R8, TNPO1,
MITF, ELAVL2, PGLYRP2, KRTAP19-4, CTNNA3, MREG, LSM8, TMEM213, KCNK13, PRC1, HECW2, IL36RN, SLC52A1, MECOM, PIBF1, LCE5A, ASB18, LCA5L, TTTY21, ZNF701, DEFB107B, XAGE3, ZPBP2, SRRM1, MAML3,
XBP1, DSPP, SIGLEC12, EQTN, TGFBI, TTK, MARCHF6, GRIK1, FBP2, NAIF1, RERG, PHF13, RHPN1-AS1, NUP107, POLG2, TTTY7, MTIF2, MIR99AHG, ZNF296, STUM, PON1, GSTA5, DEPDC1, DNAI3, SRD5A2,
PDIA5, SH3BGRL2, TGM5, SINHCAF, TAS2R9, HOGA1, PRIM2, SERTAD4, PTK2, TMEM243, SLAMF7, DNAL1, DAPL1, MSH6, TMA16, ZNF780A, FBXO38, SLC6A8, HMGB3P24, USP37, COL14A1, FAM131C, RNFT1, POLR3B, CNGA3,
MUC17, CRIP1, SNRPEP4, CDK6, SLC16A9, OR2C1, OR2D3, CLEC12A, CYP4V2, INTS2, LOC100286946, TRPM3, ELF2, TTTY15, GPR151, TFAMP1, ARMC3, CD2AP, LOC401021, C1QTNF3, TUBA1B, EDN3, GPBP1, LPGAT1, TMEM51,
RNF148, HLA-F, MIS18BP1, SPATA31D1, NEUROD4, MS4A8, BLNK, ASPM, SGO1, RPL13AP17, CNNM4, FRMPD1, CHD2, ECT2, EPB41, CHMP4C, WEE1, C11orf86, OR5D16, FAAP24, AMER2, PLP1, TUBD1, CDT1, SEC61A1,
EXOC5, RELN, ENO4, HMX2, H1-5, SLC38A6, MAP6, SPX, PRIM1, STXBP5L, SULF1, SLFN12, CPAP, GLIS3, ZIC3, ST7-OT3, RPL14, NR2E3, DRAXIN, CAST, RPL17, ZFAT, IQGAP3, KIF18B, TYW3,
NEK2, IGF2-AS, CHTF18, HTRA4, TEFM, SEPTIN6, USP30-AS1, TMEM258, H3C11, ZIC1, EIF5AL1, HOATZ, MYRFL, MORN5, SIGLEC1, PARPBP, FZD3, CYYR1, PURB, GSTA3, HMGB3P1, RPS4X, RESF1, PCM1, H1-3,
SLK, HLA-DQA1, MILR1, BMI1, CREB3L4, SOD3, UPK3A, KIF19, CDKN2AIP, PMS2P9, HBG2, CEBPZ, OR11H12, MCM6, CFAP43, ZBED8, UNC13C, BEND7, TNFRSF19, CAVIN4, LOC646127, ABCC6, P3H3, MTMR6, POU5F1,
ZBTB37, SPAG11B, DYNC2H1, PHTF1, WNT8B, ZNF507, RPLP2, PAX6, ORC6, CFAP210, WRN, OR51G2, E2F2, TAMALIN, H2BC5, CDCA5, NUP205, TMEM71, KCTD9, B4GALNT2, GPR107, ZCCHC10, RAD18, ZRANB3, SEPTIN4,
INCENP, LOC283683, HSD17B1, CCAR1, LINC00474, ANP32E, RHPN2P1, ST6GALNAC2, MYO5C, ZNF433, XIRP1, NYAP1, MCM9, CCDC102B, DEK, CLEC2A, TESPA1, KIF18A, CRLS1, PDCL2, GOLPH3L, TTC14, MKI67, MSH2, PTF1A,
RSPH4A, PXN, SLC16A10, AHNAK, OLFML2A, NUMA1, HAO2, BTN2A2, OR13J1, SLC26A9, CBLN1, ZNF660, CYS1, FANCF, PLG, CENPN, ARL11, LRRC52, DIPK2A, MCM8, EPHB4, THOC2, LTC4S, KMT2A, PLA2G2D,
CYLC1, WDR75, PRRC2C, PABPC4L, ACSBG2, FAM227B, HOXA9, CEP350, NTN5, MEGF6, MXD3, LMCD1, SPART, AMT, RNF149, FAM174B, BARHL2, IBA57, MINDY4, ANKRD40CL, ZNF845, PYGO1, GK2, CCDC89, LOC646626,
PRAP1, CFAP161, MNS1, GPALPP1, RPGR, HPX, RFC5, TECTB, ETV3, SUMF1, LOC644762, LRTM3, C9, DNAJB7, CAPS2, YTHDF1, PSIP1, TFDP2, PPFIA1, ENPP3, IQCK, XRCC4, GK3, TMEM87A, HEY2,
RMND5A, LSM6, FUT6, ADAM12, CYFIP1, PRDX1, C4orf33, P2RX2, CCDC174, MCCC2, H2BC8, CEP20, SPDYE2B, TIA1, SERPINB13, OR2AG2, GCNT1, ODAM, CHEK2P2, BTN2A3P, EPB41L2, TGFBR3, ADAM20, LINC01521, CFAP52,
FMN2, WNT5A, HNRNPU, AFP, RBP3, RPS15A, LINC00307, GCLC, PCSK6, DMP1, LIPC, GRXCR2, PDLIM4, BAZ2A, FAM89A, BMP5, KMT5C, STK33, RNF44, UBE2T, CCDC125, RAX2, C10orf71, TOX4, ZNF502,
OXR1, BBS10, C18orf15, ALG10, LMO2, NOS1AP, MTF2, FLNC, BMPR1B, LOC100288560, BTNL8, OR52A1, DGAT2L6, TICRR, SIGLEC5, SHPK, CWC22, RPH3A, ACOT11, EBF1, CD9, H2AC16, SUMO4, HSPA13, TP53TG5,
GZMA, ALG6, UBE2CP4, CAPS, GPSM2, RABL3, MAPT-AS1, SPIN4, FREM2, LUZP4, ECT2L, NINL, SYNGR4, CGGBP1, LINC00661, CD70, ANO6, TLX3, FEZF1, SPINK1, KLHL28, SEBOX, SRRM5, DEFB114, H1-8,
TTTY14, ADRB2, FBLN7, OSTCP2, STMND1, BUD13, WLS, BEX3, LINC01120, SHPRH, MS4A1, CEBPD, SLC26A2, TCL1B, SPICE1, RBMXL3, IPO5P1, DOCK11, KCNE5, BCL2L12, DLGAP5, NUCKS1, FAM217A, SFTPB, OGA,
RPN1, MT1F, CYP39A1, RFX4, SNRPE, TMEM67, CFAP20DC, H4C7, CFAP144, HIBADH, DNAAF6, ARSG, EN1, USP38, ZC3H7A, MIB1, CP, PLBD1, ZNF445, KPNB1, FXR1, IRX5, TMEM154, SYNGAP1, SLC19A1,
H3-3B, RFC4, LEPR, ZMAT4, ILF2, GSC, OR5AP2, KANSL3, HAPLN1, STBD1, LCA5, SEC14L3, ECM2, MAL, INSYN2B, SPAG8, SCNN1D, FSIP2, MIS12, H4C9, EVPL, TRDN, CNTN5, CASC2, IFNA16,
GATAD1, CASQ2, C10orf105, NYX, WDHD1, PLK3, CIMAP1C, MYH11, GPT, PAXIP1, AUNIP, MAPK1IP1L, MGC24103, PCDHGA3, CDC42BPA, LOC220729, POLA1, ZFP36L1, FILIP1L, THOC1, ZNF674, WNK4, SMN2, IL37, ZIK1,
DSE, IER3IP1, APCDD1, MCM5, SETX, RFC3, ESCO2, GDPD2, CA14, RPL22L1, NCAPD3, DNAI2, MUSTN1, MGC70870, NOCT, ERCC6L, CRACR2B, LZIC, ZBTB7C, SMARCA5, GBP2, GUCY2GP, FKBP11, BEND3, POU4F2,
TPT1P8, SOD2, IFT81, CLCN5, EYA3, FMR1, CIMAP1B, SRSF11, EIF4E, SIRPD, TMSB4XP8, SDK2, GHRH, SMOC1, COL6A2, IVNS1ABP, RAB17, TASOR, NDC80, UBE3D, CBX8, KNTC1, CAPSL, ELL3, NUTM2E,
IL6ST, SCP2D1, NUP54, ASF1B, PI16, CNNM3, ZFP36L2, LOC100132705, PLEKHA5, IRGC, SMO, IFNL3, SCAF11, FAM120A, FOXD3, TPT1-AS1, MIS18A, PAX5, H4C6, CALR, CHEK2, OR6K3, FHAD1, HUS1, NHLRC4,
PRDM13, TANC1, PPP4R2, MRPL58, H4C8, ARFIP1, OSTC, HNRNPLL, PCDHGA2, BACH1, KIFC1, C8orf76, GAB1, CCDC181, KIF2C, ARL6IP1, PARP12, COL21A1, CCNO, PNISR, HMGB3, INSL4, SLC16A6P1, LRIT1, LOC341378,
MAP3K20, MEIS1, NSMCE3, RIOX1, CCDC40, SFSWAP, SPDL1, KIAA1328, CDC25C, RAB11FIP1, FEN1, STARD9, KIAA1210, G6PC2, ADPGK, CCDC170, BOC, BARD1, SAXO2, DTWD1, CFAP77, TAF8, MKRN2, SPAG6, RPRD2,
EXO1, H3C6, ARHGAP28, VIPR1, CCNB1, TRAK2, PYROXD1, FLJ20518, ZNF180, RETNLB, SCML1, MICAL3, HMGB1P1, PLA1A, IZUMO2, CFAP69, TNRC6A, EOGT, ZNF24, EHF, PRR27, SLC1A5, KIF24, BCL2L13, TIGD6,
COX11, ZNF816, SLC16A4, KIAA1755, OIP5, LINC01002, HCCAT5, H3C4, GJA8, DHX40, ZFP90, KRTAP1-4, KHDRBS2, FBLN2, SASS6, SNTB2, COMMD6, LY6G6C, IFT80, MARCHF1, CDC14A, ARHGEF33, CIMIP6, BMP4, ZNF460,
MAP4K1, ZNF578, ZNF431, MED17, OIP5-AS1, VEZF1, RPA3, PDCL3P4, FAM216B, ZNF474, TXNRD3, MOSPD2, DLL1, CLEC9A, CCSER1, CIMAP3, SZRD1, MNAT1, SAXO1, KCNU1, SV2C, CPLX4, E2F1, ZNF214, DNAH9,
RPS27A, KLHDC8B, RAB5B, LLPH, NCOR2, HIGD1C, MYPN, SLC2A4, EPSTI1, TK1, PECR, NFKBIA, CTNNAL1, RTP5, LOC114224, CHEK1, AZI2, SPA17, TTTY22, DNAJB9, CDR1, AXDND1, MMP19, BUB1, OR8S1,
TEX36-AS1, VEGFC, IQGAP1, OR2AG1, DYDC1, SHQ1, ZACN, PKN3, ARIH1, GTF2A1, XIAP, GPX1, COL18A1, MTHFD2L, IRX3, LSM5, GUSB, IFNA4, CCDC190, DRC1, GOLGA8IP, TRPM7, DAPP1, ACKR4, C21orf91,
ZNF823, RLIMP3, C1orf185, TMEM187, POM121L9P, CLDN25, TMPO, IKBIP, MYL10, DONSON, GCC2, SPMIP2, ARL5B, HHAT, KRTAP5-8, SPRY1, USP51, ARHGAP5, GDF5, FBXO28, SCT, GRSF1, RAD51AP1, CETN3, SPRR4,
PITX1, OSM, FIP1L1, NASP, SLC39A8, DYNLRB2, TULP3, KCNQ1DN, BTBD7, TSPAN33, STK38L, LAX1, MORN2, GEMIN8P4, MED20, SULT1C2, RIPPLY3, LOC100132644, PABPC1P2, STXBP4, RNASE9, CEP70, ZNF367, DNAJC9, SND1,
TRABD2B, TRIM63, PYGL, SMARCE1, FIRRE, PPY, RAB42, H4C3, LRRIQ1, IFT74, PRSS30P, XAGE2, THOP1, ITIH2, DROSHA, ZNF426, KCNAB3, ZSWIM9, CYP4F12, MAPK8IP3, SYVN1, KAT2B, NCAPH, RBM41, TMCO1,
LOC646903, ZNF687, SPAG5, DNAJC3-DT, SLC16A6, TLX1NB, RPS4Y2, NKX2-6, ANKRD49, LOC199882, SENP6, SH2D6, RNF103, VSTM5, PARS2, PCDHGC3, POMT2, RBM46, DDX20, IL21, CALD1, RETN, SLC9B1P1, TMEM63A, ZNF266,
HNF1A, EXOSC9, STAG2, ESRRG, RPS20, RPS6KA6, NCCRP1, PAXBP1, CGN, THUMPD1, PLGLB1, H4C14, IFNGR1, ALPK3, ODAD4, VCPIP1, ATAD2, ITGA7, SYP

Set: upper (rostral) rhombic lip
